Organism: Rattus norvegicus
Source: NCI-Nature Pathway Interaction Database, Enrichment Map gene sets
Note: members projected from human orthologs

Genes (33):
Bsg, Cask, Ccl5, Col11a1, Col11a2, Col1a1, Col1a2, Col2a1, Col3a1, Col4a1, Col4a3, Col4a5, Col5a1, Col5a2, Col6a2, Fgf19, Fgf23, Fgfr3, Fgfr4, Hgf, Hpse, Lama5, Mapk1, Mapk3, Met,
Mmp1, Mmp7, Mmp9, Ppib, Prkaca, Sdc1, Sdcbp, Tgfb1

Pathway: Syndecan-1-mediated signaling events
